GO term: cardiac vascular smooth muscle cell differentiation
Species: Sus scrofa
Database: Gene Ontology annotations
Description: The process in which a relatively unspecialized cell acquires specialized features of a cardiac vascular smooth muscle cell. A cardiac vascular smooth muscle cell covers the heart vasculature and lacks transverse striations in its constituent fibers.
Identifier: GO:0060947
Synonyms: heart vascular smooth muscle cell differentiation
Parent terms: is a cardiocyte differentiation; is a vascular associated smooth muscle cell differentiation; part of coronary vasculature development
Child terms with annotated genes: cardiac vascular smooth muscle cell development (1)
Aspect: biological process
Evidence codes: IEA electronic annotation

Genes annotated directly (2):
- MESP1 (mesoderm posterior bHLH transcription factor 1): involved in, IEA
- GATA6 (GATA binding protein 6): involved in, IEA

Further genes annotated to more specific terms (1):
- NOTCH1 (notch receptor 1)
